Chromo domain, conserved site
Homo sapiens, Harmonizome dataset InterPro Predicted Protein Domain Annotations

Link: https://www.ebi.ac.uk/interpro/entry/IPR023779
Set type: protein domain
Association: protein-protein domain associations by sequence similarity to domain signatures
Measurement: association by computational motif search

Genes (18):
- SUV39H1 (SUV39H1 histone lysine methyltransferase)
- CBX7 (chromobox 7)
- MPHOSPH8 (M-phase phosphoprotein 8)
- CBX5 (chromobox 5)
- CDYL2 (chromodomain Y like 2)
- CHD1 (chromodomain helicase DNA binding protein 1)
- CBX1 (chromobox 1)
- CBX6 (chromobox 6)
- CDY1B (chromodomain Y-linked 1B)
- CBX4 (chromobox 4)
- CBX3 (chromobox 3)
- CDYL (chromodomain Y like)
- CDY2B (chromodomain Y-linked 2B)
- SUV39H2 (SUV39H2 histone lysine methyltransferase)
- CBX8 (chromobox 8)
- CHD2 (chromodomain helicase DNA binding protein 2)
- CBX2 (chromobox 2)
- CHD3 (chromodomain helicase DNA binding protein 3)
